GO term: Sin3-type complex
Species: Sus scrofa
Database: Gene Ontology annotations
Description: Any of a number of evolutionarily conserved histone deacetylase complexes (HDACs) containing a core consisting of a paired amphipathic helix motif protein (e.g. Sin3p in S. cerevisiae, Pst1 in S. pombe or Sin3A in mammals) at least one class I histone deacetylase (e.g. Rpd3p in S. cerevisiae, Clr6 in S. pombe, or HDAC1 and HDAC2 in mammals), and at least one WD40 repeat protein (e.g. Ume1p in S. cerevisiae, Prw1 in S. pombe, or RbAp46 and RbAp48 in mammals). These complexes also contain a variable number of other proteins that direct histone binding, DNA binding, or add other functionality to the complex.
Identifier: GO:0070822
Parent terms: is a histone deacetylase complex; part of nuclear chromosome; part of chromatin
Aspect: cellular component
Evidence codes: IBA biological aspect of ancestor; IEA electronic annotation

Genes annotated directly (4):
- HDAC2 (histone deacetylase 2): part of, IEA
- ING2 (inhibitor of growth family member 2): part of, IBA; IEA
- PHF12 (PHD finger protein 12): part of, IBA; IEA
- SIN3A (SIN3 transcription regulator family member A): part of, IBA; IEA

Genes annotated directly: part of, IBA (6):
LOC100623116, SAP130, SIN3B, BRMS1, BRMS1L, ING1
